GO Biological Process Annotations 2025
Organism: Homo sapiens
Source: Harmonizome
curated annotations of genes with biological processes

positive regulation of protein linear polyubiquitination: PRKN, XIAP
  Any process that activates or increases the frequency, rate or extent of protein linear polyubiquitination. (Gene Ontology, GO_1902530)
positive regulation of metanephric podocyte development: ADIPOQ
peptidyl-lysine dimethylation: CSKMT, EHMT1, EHMT2, SETD7, SMYD2
  The methylation of peptidyl-lysine to form peptidyl-N6,N6-dimethyl-L-lysine. (Gene Ontology, GO_0018027)
RNA glycosylation: DTWD2
thymocyte apoptotic process: GLI3
  Any apoptotic process in a thymocyte, an immature T cell located in the thymus. (Gene Ontology, GO_0070242)
regulation of postsynapse assembly: CYFIP2, DOCK1, RHOG
trachea morphogenesis: WNT7B
  The process in which a trachea is generated and organized. The trachea is the portion of the airway that attaches to the bronchi as it branches. (Gene Ontology, GO_0060439)
positive regulation of protein import: APP, ARHGEF5
protein-pyridoxal-5-phosphate linkage via peptidyl-N6-pyridoxal phosphate-L-lysine: VSIG2
  The modification of peptidyl-lysine to form N6-pyridoxal phosphate-L-lysine. (Gene Ontology, GO_0018272)
hematopoietic stem cell homeostasis: CCN3, OCIAD1, OCIAD2, SEPTIN4, UBAP2L
  Any biological process involved in the maintenance of the steady-state number of hematopoietic stem cells within a population of cells. (Gene Ontology, GO_0061484)
regulation of forebrain neuron differentiation: B2M, LOC102724023, PROX1
  Any process that modulates the frequency, rate or extent of forebrain neuron differentiation. (Gene Ontology, GO_2000977)
regulation of alpha-beta T cell activation: AGER, CRTAM, LILRB1, VSIR
  Any process that modulates the frequency, rate or extent of alpha-beta T cell activation. (Gene Ontology, GO_0046634)
protein C-linked glycosylation via tryptophan: DPM3
  The glycosylation of a carbon atom of a peptidyl-tryptophan residue. (Gene Ontology, GO_0018317)
intermembrane sphingolipid transfer: CERT1
ectodermal cell differentiation: EDA2R, ITGA6, ITGAM
  The process in which relatively unspecialized cells acquire specialized structural and/or functional features of an ectodermal cell. Differentiation includes the processes involved in commitment of a cell to a specific fate. (Gene Ontology, GO_0010668)
cellular response to cold: DNAJC3, EIF2AK3, EIF2AK4, FOXO1, NFKBIA, SAXO1
  Any process that results in a change in state or activity of a cell (in terms of movement, secretion, enzyme production, gene expression, etc.) as a result of a cold stimulus, a temperature stimulus below the optimal temperature for that organism. (Gene Ontology, GO_0070417)
bone trabecula morphogenesis: FBN2, RHOA, SEMA4D
  The process of shaping a trabecula in bone. A trabecula is a tissue element in the form of a small beam, strut or rod. (Gene Ontology, GO_0061430)
inter-Golgi cisterna vesicle-mediated transport: COG5, GOSR1
xanthophyll catabolic process: BCO2
dGDP catabolic process: NUDT18
  The chemical reactions and pathways resulting in the breakdown of dGDP, deoxyguanosine diphosphate, (2'-deoxyguanosine 5'-diphosphate). (Gene Ontology, GO_0046067)
chemoattraction of axon: WNT5A, WNT7B
benzene metabolic process: CYP2E1
establishment of pigment granule localization: BBS7, MKKS, RAB17, SHROOM2
  The directed movement of a pigment granule to a specific location. (Gene Ontology, GO_0051905)
hemoglobin metabolic process: AHSP, ALAS1, ALAS2, AMBP, INHA, INHBA
  The chemical reactions and pathways involving hemoglobin, including its uptake and utilization. (Gene Ontology, GO_0020027)
basement membrane disassembly: CMA1, CTSS, HPN
  The controlled breakdown of the basement membrane in the context of a normal process such as imaginal disc eversion. (Gene Ontology, GO_0034769)
heme export: FLVCR1, FLVCR2
  The directed movement of heme out of a cell or organelle. (Gene Ontology, GO_0097037)
tRNA methylthiolation: CDKAL1
  The addition of a methylthioether group (-SCH3) to a nucleotide in a tRNA molecule. (Gene Ontology, GO_0035600)
positive regulation of protein deubiquitination: NOP53, TANK, TNIP1, VCP, ZC3H12A
  Any process that activates or increases the frequency, rate or extent of protein deubiquitination. (Gene Ontology, GO_1903003)
embryonic hindgut morphogenesis: DACT1
  The process in which the anatomical structures of the hindgut are generated and organized, during the embryonic phase. (Gene Ontology, GO_0048619)
regulation of response to food: GHRL, MT3, PRKCG
  Any process that modulates the frequency, rate or extent of a response to a food stimulus. (Gene Ontology, GO_0032095)
